Organism: Homo sapiens
Source: miEAA, GO Annotations indirect mature

microRNAs (57):
- hsa-miR-34b-5p
- hsa-miR-940
- hsa-miR-490-5p
- hsa-miR-329-3p
- hsa-miR-3688-3p
- hsa-miR-1-3p
- hsa-miR-138-5p
- hsa-miR-185-5p
- hsa-miR-8062
- hsa-miR-8485
- hsa-miR-26b-5p
- hsa-miR-200b-3p
- hsa-miR-4728-3p
- hsa-miR-1324
- hsa-miR-21-5p
- hsa-miR-146a-5p
- hsa-miR-6072
- hsa-miR-4292
- hsa-miR-8084
- hsa-miR-27b-3p
- hsa-miR-1910-3p
- hsa-miR-454-3p
- hsa-miR-140-3p
- hsa-miR-1228-3p
- hsa-miR-181a-5p
- hsa-miR-23a-3p
- hsa-miR-3166
- hsa-miR-221-3p
- hsa-miR-218-5p
- hsa-miR-126-5p
- hsa-miR-4308
- hsa-miR-137-3p
- hsa-miR-133a-5p
- hsa-miR-2681-3p
- hsa-miR-4423-3p
- hsa-miR-448
- hsa-miR-605-5p
- hsa-miR-6131
- hsa-miR-362-3p
- hsa-miR-615-3p
- hsa-miR-30b-5p
- hsa-miR-126-3p
- hsa-miR-4299
- hsa-let-7g-5p
- hsa-miR-200c-3p
- hsa-miR-6511a-5p
- hsa-miR-7152-3p
- hsa-miR-6891-3p
- hsa-miR-31-5p
- hsa-miR-1-5p
- hsa-miR-6791-5p
- hsa-miR-449c-5p
- hsa-miR-5093
- hsa-miR-2682-5p
- hsa-miR-6808-5p
- hsa-miR-6893-5p
- hsa-miR-6765-3p

microRNA set: integrin activation (GO:0033622)
